Organism: Homo sapiens
Source: miEAA, NPInter mature

microRNAs (1):
hsa-miR-361-3p

microRNA set: POMGNT2
